Foveal Hypoplasia
Homo sapiens, Rat Genome Database disease ontology annotations

This disease is defined as the lack of foveal depression with continuity of all neurosensory retinal layers in the presumed foveal area. Foveal hypoplasia as an isolated entity is a rare phenomenon; it is usually described in association with other ocular disorders, such as aniridia, microphthalmia, albinism, or achromatopsia. All reported cases of foveal hypoplasia have been accompanied by decreased visual acuity and nystagmus.

Identifier: DOID:9001923
Parent terms: is a Hereditary Eye Diseases; is a congenital nystagmus
Child terms with annotated genes: foveal hypoplasia 1 (1); foveal hypoplasia 2 (1); Foveal Hypoplasia 3 (1)
Evidence codes: IAGP association of genotype and phenotype

Genes annotated directly (15):
- HPS1 (HPS1 biogenesis of lysosomal organelles complex 3 subunit 1): IAGP from ClinVar PMID:25741868
- TICAM1 (TIR domain containing adaptor molecule 1): IAGP from ClinVar PMID:25741868
- OPA3 (outer mitochondrial membrane lipid metabolism regulator OPA3): IAGP from ClinVar PMID:31696227
- ATOH7 (atonal bHLH transcription factor 7): IAGP from ClinVar PMID:28492532; IAGP from ClinVar PMID:31696227
- NRL (neural retina leucine zipper): IAGP from ClinVar PMID:25741868
- OCA2 (OCA2 melanosomal transmembrane protein): IAGP from ClinVar PMID:19865097; IAGP from ClinVar PMID:24033266; IAGP from ClinVar PMID:25741868
- TYR (tyrosinase): IAGP from ClinVar PMID:11295837; IAGP from ClinVar PMID:1429711; IAGP from ClinVar PMID:16907708; 2 more
- TTN (titin): IAGP from ClinVar PMID:25741868
- SLC45A2 (solute carrier family 45 member 2): IAGP from ClinVar PMID:25741868
- PAX6 (paired box 6): IAGP from ClinVar PMID:12634864; IAGP from ClinVar PMID:25741868
- SLC38A8 (solute carrier family 38 member 8): IAGP from ClinVar; IAGP from ClinVar PMID:24045842; IAGP from ClinVar PMID:24290379; 1 more
- EFL1 (elongation factor like GTPase 1): IAGP from ClinVar PMID:25741868
- BCKDK (branched chain keto acid dehydrogenase kinase): IAGP from ClinVar PMID:25741868
- TYRP1 (tyrosinase related protein 1): IAGP from ClinVar PMID:16199547; IAGP from ClinVar PMID:25741868
- FMO3 (flavin containing dimethylaniline monoxygenase 3): IAGP from ClinVar PMID:35853340

Further genes annotated to more specific terms (1):
AHR
